microRNA set: KRBOX4
Species: Homo sapiens
Database: miEAA, miRTarBase mature

microRNAs (23):
hsa-let-7e-5p, hsa-miR-1260a, hsa-miR-1260b, hsa-miR-150-5p, hsa-miR-181a-5p, hsa-miR-181b-5p, hsa-miR-181c-5p, hsa-miR-181d-5p, hsa-miR-188-3p, hsa-miR-2116-3p, hsa-miR-3156-3p, hsa-miR-374a-3p, hsa-miR-4262, hsa-miR-4713-5p, hsa-miR-4729, hsa-miR-4775, hsa-miR-532-3p, hsa-miR-556-3p, hsa-miR-5692a, hsa-miR-590-3p, hsa-miR-629-3p, hsa-miR-6504-3p, hsa-miR-6867-3p
